DNTTIP1 (deoxynucleotidyltransferase terminal interacting protein 1)
Homo sapiens, ChEA3 tissue library, osteoblast

Content: genes co-expressed with the factor in samples of this tissue

Co-expressed genes (300):
MRPL58, TACO1, LSM2, TMSB10, RNF5, MRPL2, PMF1, DRG1, SNRPB, IDH3B, SNU13, RPS7, RNASEH2A, NOSIP, LGALS1, SUPT4H1, PHB1, DCTPP1, ECHS1, PSMB7, SLC25A5, NDUFS3, PPIL1, WRAP53, BNIP1,
SPINT1, TIMM23, CHCHD2, ATP5MC3, POLR2C, MRPS7, MRPL28, RTF2, PSMC3, DCTN3, MRPL12, MRPS18B, OTUB1, RPL19, NIF3L1, CCT4, POC1A, PHB2, CUEDC2, RPA2, PQBP1, TSFM, RNF25, ERH, MRPL17,
CIDEA, RAE1, MRPL11, LSM4, EEF1B2, STOML2, UBD, GEMIN7, PDZD11, ATP5MC1, DNAJC8, RPS6, RPL35, EXOSC5, PSMB6, RFC2, UFD1, NME1, BRMS1, ETV4, C1QBP, NHP2, CIB2, OASL, MRPS15,
MRPL38, CKS1B, RPS6KA1, SAAL1, BTF3, SUCLG1, COPS3, MRM3, SGF29, RFC5, RUVBL1, ELP5, OVCA2, RBPMS2, PSMD13, GINS2, POLR1C, PPIE, RPS3A, TOMM22, MRPL43, SMPDL3B, PAFAH1B3, CYC1, MTFP1,
ARRB2, UCK1, NDUFB9, ACTL6A, CAMK2N2, PSME1, NELFE, RPS10, CAMK1, PSMA6, ATP5MC2, RHEBL1, TMEM106C, ATP5F1C, RPSA, SNRNP25, BANF1, EMC4, MRPS34, DGUOK, CWF19L1, NTMT1, DTYMK, TECR, TK1,
MRPL21, RANBP1, NUBP2, PCNA, SLC25A11, PIH1D1, GET3, PADI3, PDRG1, MRPL9, PSMB3, NAXE, RPL14, CAPG, XTBD1, PARPBP, RPS16, TUFM, VPS72, UBL7, CFAP20, RPS5, NOP56, EXOSC2, FSD1,
CDT1, VMA12, RPL35A, PSMC5, PRELID1, FUNDC2, PSMB4, HMBS, ERAL1, FBL, MRPS18A, NUDC, PEX39, MRPS2, PARL, ISCA2, MCAT, COA3, ISG15, MED31, AHCY, RPS11, FAM241B, UBE2S, COMMD4,
RPL18, KHK, APTX, MRPS11, COX5A, NXT1, HSPBP1, ELP6, SAP30BP, GALK1, HROB, WDR54, POP4, AIF1L, MED27, PARK7, PSMB8, MRPL49, CSNK2B, RPL9, FKBPL, ERI3, NDUFA9, LCE1B, PSMA1,
LCE1F, CDC25C, DHRS13, TIMM50, CUTA, RPL27, C11orf98, CTNNBL1, PLAAT4, EMG1, MRPL22, STOX1, COPS6, EIF3K, GINS3, SNRPD2, RPL24, OSER1, DYNC2I2, PHF5A, FAHD2A, GSTO1, RP3-461F17.3, CCNB1, HSD17B10,
MYG1, UMPS, NOL12, SNAPIN, POLE4, GRK6, HADH, PSMA5, POLR2F, RPS14, CDC20, PRTFDC1, BABAM1, POLE2, BIRC5, RPS3, GLRX3, PSME2, FAU, CYB5B, RPL36, ATP5MG, ILKAP, GPSM3, PSMB9,
MRPL45, ORMDL2, FLAD1, PRDX2, BUB3, SF3B5, PSMB5, B3GNT3, TRAPPC2L, TIMCC, AP2S1, MRPS9, MRPS12, NME2, CPSF3, PPIA, AURKA, NAA10, UBE2C, DIABLO, MCRS1, AIP, RPL14P1, POLR2G, SLC25A19,
MRPL46, FN3KRP, MRPS23, COMMD9, CCT7, DERA, MRPL52, NGDN, RPL7A, STX5, RAN, NCAPH2, RRP36, KLRC2, THAP7, ORC3, RPP25L, PMM1, PPP1CA, LIN52, RALY, OLA1, MRPL10, NIP7, UQCRFS1
